Organism: Homo sapiens
Source: miEAA, NPInter precursor

microRNAs (1):
- hsa-mir-206

microRNA set: ARFIP1
